PGAM1P5 (Homo sapiens): relations recorded in curated interaction databases

PGAM1P5 interacts with TRIM25 (BioGRID) [PMID 29117863].